MAP3K1 (mitogen-activated protein kinase kinase kinase 1)
Homo sapiens, KEA3, GTEx.coexp library

Content: genes co-expressed with the kinase across GTEx samples

Co-expressed genes (300):
SP1, TMEM254, WNT3, N4BP1, SPG11, ABCA12, SPTSSB, SACK1C, PROM2, REEP4, HLA-DQB2, GJB4, LRP4-AS1, PERP, STK24, SACK1H, ZNF700, GRHL2, AATBC, CD207, TUT7, KLK7, MAPK13, IRX5, SPINT1,
GJB3, ELF1, NKPD1, ARHGEF35, FHDC1, LINS1, TMEM79, SPPL3, OSBPL2, POU2F3, IRX3, PTBP3, SLC28A3, LAMB4, LYPD3, OR2A7, ETV3, VANGL2, KRT1, ASCL2, KLC3, LINC01550, LY6G6C, LIPK, ACVR1B,
MGME1, DGKA, CDHR1, RASSF10, RNF39, RNF135, LINC01948, MAF, CAPNS2, ARHGEF19, DLX3, MLIP-IT1, AADACL2, KLF4, ANO9, WNT4, TUFT1, CLEC2A, LDB1, CD1A, MPZL3, CPA4, CDC42BPG, IL20RB, SYTL1,
KRT23, SPTLC3, DAPL1, BRWD3, AMMECR1, CASP14, RHOV, SLC39A2, TET3, VPS36, TESK2, CELSR1, BPIFC, IL36R, ZBTB7B, PGLYRP3, OTULIN, SLC46A2, GRHL1, SYT8, IKBKB, OVCH2, TRIM29, SERPINB7, WFDC5,
KLK5, MDM4, MCM9, CCDC120, ZDHHC5, BCL11B, ALS2CL, NBEAL2, MIR205HG, PGLYRP4, KDM6A, HNRNPA1P33, SH2D3A, ALOXE3, IGFL2, STARD5, LINC00640, PLA2G4F, ANKHD1, COL7A1, GSDMC, WDFY2, LINC01805, TNS4, LIMK2,
EDARADD, VAV3, EXPH5, PTPN13, SACK1B, PAN3, CD44, LAD1, LTB4R, FOXN1, PKP3, PLEKHN1, ESRP1, CASP2, LTB4R2, EFNA4, PLA2G4E, NECTIN4, TGM5, KLK11, LRIG3, IFFO2, GJB5, SACK1F, SPINT1-AS1,
KLRF2, SLC10A6, SDC1, RNF44, IL18, SDR42E1, ZNF440, RDH12, POF1B, WNT16, MAML3, VAMP8, CAMSAP3, MYCL, CBLC, SEMA3F, TET2, MUC15, TMEM45A, LYPD6B, MBTD1, NOD2, IRF6, RELCH, CLDN1,
ANKRD13A, MARK2, SH3BP2, CWH43, ATP6V1C2, BICD2, GAN, HS3ST6, TP53AIP1, LGALSL, SGPL1, OVOL2, KRTDAP, RAPGEFL1, KRT14, LIPM, GPR87, EVPL, FAM110A, PGAP2, SACK1G, KAT6A, DSC3, PPP1R13L, TFAP2A,
BTG1, GTF3C2, CARD14, CAPG, ITPR3, C3orf52, SLC12A9-AS1, RARG, KDF1, FLG, KCNK7, ATP7A, XCR1, ERCC5, ARHGEF5, KDM2B, TP63, DMKN, GATA3, SERPINA12, PNPLA1, SUDS3, CXADR, KLF3, SERPINB8,
EFNA3, LINC01254, PLEKHF2, FRMD4B, RDH13, KRT10, ANKRD35, KRT77, DSC1, TINCR, ZNF217, IGSF3, CHMP4C, DAPP1, PKP1, EDDM13, IQANK1, RAB38, KDM5A, DEGS1, SBSN, DSG1, EPHX3, PRKD2, TFAP2C,
RPS6KB2, IL20RA, ALDH3B2, LARGE2, JUP, TMPRSS13, COL17A1, CTNNBIP1, BLMH, TSPAN14, APH1A, NIPAL1, RCC2, RORA, EPHB3, RNF227, CMTM6, SDR9C7, OSBPL3, NIPAL4, LGALS7, SERPINB5, ATAD2B, MAFB, ADGRF2P,
ACER1, THEM5, CENPP, ALOX12B, WDR26, TBC1D10A, TNFRSF19, PPP4R3A, DSP, KLF8, TLCD3A, PARD6G, ACVR2A, TCHP, ADGRF4, INO80D, KRT80, HOPX, BNIPL, CERS3, GLTP, CYP4F22, ZNF750, KLF5, TMEM154
